# NR4A1 (nuclear receptor subfamily 4 group A member 1)

Organism: Homo sapiens
Source: ChEA3 tissue library, endocrine glands
Content: genes co-expressed with the factor in samples of this tissue

Co-expressed genes (300):
EGR1 FOSB FOS EGR2 IER2 JUND ATF3 BTG2 ENTREP1 ZFP36 CIMAP1C SRF TRIB1 MYO15B JUNB BCAM EGR3 DOC2GP KLF6 FOXA2 GSTM2 BMP7 CCN2 AGR3 LTBP4
FHIP1B FBF1 SOCS3 GRK1 GOLGA8N GOLGA8J FOXJ1 ST6GALNAC2 GBP1 CCN1 AC255361.1 FAAH IFT140 RP11-206L10.2 MAPKBP1 NR4A2 TMPRSS13 ZBED2 CMAHP ZSCAN18 CPXM1 PBX2 MBD6 PAN2 ARVCF
FAM157A RP11-486B10.4 LGI3 PAX8 OLFML2A ID4 AKT2 TRPC2 HSD17B3 DUSP1 VEGFA HIRA VSIG2 SF1 NKX2-1 EMP1 RECQL5 JMJD7-PLA2G4B GPRC5A CAPSL CWH43 GLCCI1 KLF5 IRF2BP2 TSPOAP1
UPF3A ZMAT1 LRRC75B KSR1 ZFP36L2 PBX4 BTBD17 ALS2CL PILRB ACOX2 CSGALNACT1 PRDM11 FOLR1 SLCO2A1 COL23A1 POGZ LENG8 TOM1L2 AIF1L CSRNP1 PPIL2 SCN4B ATP4B GRAMD2B EMID1
CYTH1 IQCN CYP4F32P VEGFC SLC25A42 IL22RA1 ARHGEF19 TG RORC CLDN3 MMP15 USP20 DEFB124 IYD RPL39P40 PER1 PLEKHO2 DDX5 CDK5RAP3 PLEKHH1 PLA2G6 TMEM198B SMR3A CPE SLC25A27
CRY2 SPTBN5 JUN DCAF8 ESAM PRDM16 CCDC187 SLC25A29 KRTDAP SEPTIN4 BMP2 CRABP1 TSC2 PLAAT2 ABO SEMA4A TDRP RASSF4 MATN2 ENDOU ARHGEF17 FMOD TP53I11 KIF12 LTBP3
GALNT18 WDR6 NYNRIN NPIPB5 CRB3P1 AGER LGR6 GLB1L2 TTYH2 CD24 TPPP NRBP2 ECHDC2 SLC20A2 ACSF2 DUOXA1 CTNND1 RBPMS HNRNPH1 PJVK USP54 CHKA MNMIP1 PRAG1 EBF4
TSPEAR KLHL14 CERS4 ERRFI1 PRDM2 PGF NLRP1 ZNF10 GGTLC1 C16orf89 FBN3 DLL1 SRRM2 CFAP126 SNED1 GBA2 RING1 SOX9 ALDH1A1 LUC7L2 TEKT2 TRAF4 GOLGA8B MTERF4 RP11-949J7.8
PATZ1 BOC ARHGAP6 GRID1 RBM5 LRIG1 AMY2B WASH5P RAPGEF3 PTPN21 TEKT1 CDH5 PNPLA7 KCTD10 HSPA1A KIT EPB41L4B OCA2 RCBTB2 CELSR2 RGS5 SELE PPP1R14C SRSF5 LIMK2
RP13-766D20.1 EPCAM AKAP17A ACAD8 TMEM50B PRKCZ IP6K3 PLXNA2 ESRP2 SLC38A10 AHSA2P RIOX2 CPSF7 GRAMD4 ASAH1 RXRB D2HGDH CD81 TPD52 SDC2 CNKSR1 CCL8 ANGPTL1 UBA7 PHC1
SEMA3D SLC4A5 ANXA9 MUC20P1 MMP28 PDE8B RHPN1 CD34 C6orf118 SMOC2 KLHL3 PLA2G4F TPPP3 LY75 SORD NPIPA1 DDX17 SPARCL1 KRT18P13 SCX ENPP7P11 ZMIZ2 AC093838.4 NHERF2 CTBP2
MTARC1 MAPK15 KCNA1 ARHGEF4 PODXL MT1F NT5C2 DLL4 DRC11 EPM2AIP1 HSD17B6 ECM2 ARHGAP27 PDIA3 SCUBE3 RUSF1 PNISR STK36 CACNA1I DPT CLIC3 TBC1D10C SAT1 RP5-966M1.6 UBC
